Organism: Homo sapiens
Source: UniBind robust binding sites (part 7 of 8)
Method: ChIP-seq peaks with a well-placed motif match, within 1000 bases of a transcription start site; from most of the collection's experiments

Genes with a site, most supported first, continued:
ADAMTSL1, RN7SKP258, C9orf72, LINGO2, AQP3, UBAP1, ENSG00000288583, ENSG00000287287, TPM2, GLIPR2, PAX5, ENSG00000236816, AL512625.2, ANKRD20A3P, ENSG00000290971, PABIR1, LOC101927234, CARNMT1, RPS20P25, FRMD3, LINC02872, LOC124902204, AL390791.1, ROR2, ENSG00000290644,
SUSD3, MIR548AU, RNU6-1160P, MIR1302-8, XPA, TMEM246-AS1, KLF4, ECPAS, KIF12, TEX48, CDK5RAP2, RALGPS1, MIR4672, AL360268.1, LCN2, TMSB4XP4, AIF1L, MED27, BARHL1, ADAMTS13, ADAMTSL2, COL5A1, GPSM1, DKFZP434A062, NALT1,
MIR4674, CCDC183-AS1, AJM1, CLIC3, ENSG00000279073, STPG3-AS1, BX255925.1, NRARP, ENSG00000255585, MT-ND4, MT-TR, MT-TH, MT-ND4L, AL672277.1, IL3RA, CD99, GYG2, AC079171.1, REPS2, SCML1, PDHA1, SH3KBP1, PHEX, ACOT9, SUPT20HL1,
MAGEB2, ENSG00000231069, ENSG00000290955, ENSG00000235685, AC092268.2, CHST7, FTSJ1, ENSG00000226881, TRO, MTMR8, HEPH, EDA2R, EDA, DLG3, ERCC6L, NAP1L6P, ENSG00000215105, PABPC5, PABPC5-AS1, ARMCX3, ENSG00000228275, TCEAL8, RNF128, LHFPL1, ENSG00000241743,
GLUD2, ENSG00000179101, STAG2, SMARCA1, MBNL3, GPC4, LINC00629, INTS6L, INTS6L-AS1, ARHGEF6, FGF13, MAMLD1, ZNF185, SNORA70, CLIC2, DDX3Y, TMSB4Y, ENSG00000290853, TXLNGY, BCORP1, EIF1AY, TTTY10, MTND2P28, MTND1P23, PLEKHN1,
MIR429, MIR200A, AL390719.2, SCNN1D, AL139287.1, TAS1R3, RN7SL657P, ENSG00000225905, ANKRD65, FNDC10, ENSG00000286989, PRDM16-DT, ENSG00000287828, ENSG00000276189, CHD5, AL031848.1, ENSG00000237728, ENSG00000225126, ENSG00000232663, AL031291.1, FBXO6, ENSG00000276470, ENSG00000270914, TNFRSF8, AL031293.1,
ENSG00000224321, SRARP, CLCNKB, ENSG00000291077, FBXO42, SPATA21, ENSG00000186301, LOC107985101, LOC105376805, MFAP2, AL049569.1, ATP13A2, ENSG00000288636, PADI2, AL590644.1, ENSG00000280222, PAX7, AKR7A3, ENSG00000240490, RNF186, UBXN10, ENSG00000289402, CDA, RNU7-200P, NBPF3,
ALPL, LDLRAD2, LUZP1, ENSG00000289014, PITHD1, ELOA-AS1, MIR378F, IL22RA1, GRHL3, LINC02800, RPL26P8, AL606491.1, AL020996.3, ENSG00000229786, STMN1, MIR3917, ZPLD2P, CD52, SYTL1, CHMP1AP1, THEMIS2, SNORA73B, RAB42, TMEM200B, AL137027.1,
AL136115.1, DCDC2B, ZMYM6, ENSG00000271741, ZMYM4, AL591845.1, MRPS15, ENSG00000230955, FHL3, LINC01343, ENSG00000235549, ENSG00000217897, HEYL, MYCL-AS1, RLF, B4GALT2, RNF220, MIR5584, EIF2B3, UROD, PIK3R3, ENSG00000227857, ENSG00000290081, TAL1, FOXD2-AS1,
SLC5A9, BEND5, ENSG00000230585, ENSG00000213478, ZYG11A, AL355483.1, DMRTB1, AL357673.2, LINC01767, PRKAA2, C8A, TACSTD2, AL136985.2, AL136985.1, LINC02777, AL592431.1, AC093424.1, CYP2J2, C1orf87, NFIA-AS1, L1TD1, AL162400.1, FOXD3, FOXD3-AS1, MIR6068,
ENSG00000248458, C1orf141, ENSG00000238139, HNRNPCP9, RPE65, AL117353.1, AL513285.1, MIR186, AL513166.1, LHX8, ST6GALNAC3, PIGK, ENSG00000289212, ENSG00000233099, ENSG00000233333, PTGFR, AL138799.2, ADGRL2, ENSG00000233008, ENSG00000213540, LOC124904808, ENSG00000289881, MCOLN2, MCOLN3, SYDE2,
AC092807.1, ENSG00000267561, LMO4, GBP2, RN7SKP272, BARHL2, RN7SL653P, TGFBR3, RPAP2, GLMN, RN7SKP123, LOC124905716, PALMD, AC099670.3, LOC124900440, OLFM3, ENSG00000270976, NTNG1, ENSG00000289612, VAV3, CELSR2, MYBPHL, AL355310.3, GSTM3, AL450468.1,
CSF1, AL160006.1, SLC6A17-AS1, SLC16A4, CD53, CIMAP3, OVGP1, LINC01750, LINC02884, SLC16A1, ENSG00000226419, MTND5P20, LOC100421116, DENND2C, AMPD1, TRIM45, VTCN1, SPAG17, LOC105378930, HSD3B1, REG4, ADAM30, LOC124904631, NBPF8, NBPF26,
NOTCH2NLR, ENSG00000226067, ENSG00000281741, RNVU1-17, RNVU1-23, RNVU1-26, LINC01145, AC245014.1, ANKRD35, RNVU1-6, AC239799.2, ENSG00000287978, ENSG00000291242, PRKAB2, ENSG00000180867, AC242426.2, RPL7AP15, BCL9, ENSG00000232265, RNVU1-1, CTSK, BNIPL, SEMA6C, ENSG00000289288, TIPE2,
TMOD4, PIP5K1A, RORC, AL450992.3, ENSG00000233792, LCEP1, IVL, SPRR4, ENSG00000234262, SPRR2D, S100A5, S100A14, NUP210L, AQP10, PKLR, ENSG00000234937, RHBG, AL139130.1, NTRK1, OR6N1, ACKR1, ENSG00000196266, LINC01133, DCAF8-DT, VANGL2,
SLAMF6, USP21, PPOX, ENSG00000290115, FCER1G, APOA2, MPZ, CFAP126, ENSG00000288670, FCGR2A, FCRLB, NOS1AP, MIR4654, C1orf226, SH2D1B, ENSG00000227243, UQCRBP2, AL596325.2, DDR2, RGS5-AS1, ENSG00000225122, LOC124904671, PBX1-AS1, TADA1, GPA33,
RPS17P6, LINC01363, ENSG00000227776, RCSD1, AL031733.2, GPR161, RPL34P1, ENSG00000227722, LOC101928565, ENSG00000289466, ENSG00000234604, F5, MYOCOS, RNU6-693P, AL139142.1, ENSG00000270084, BRINP2, RALGPS2, ANGPTL1, ENSG00000289432, ABL2, FAM163A, KIAA1614, ENSG00000289573, ENSG00000232096,
ENSG00000228918, RGS16, ENSG00000289099, NIBAN1, HMCN1, LINC01036, AL136987.1, ENSG00000237861, LOC124904478, AC105941.1, NR5A2, TMEM9, IGFN1, AC103925.1, MGAT4EP, SOX13, REN, RNA5SP75, NUAK2, SLC45A3, AC119673.1, RHEX, ENSG00000285417, ENSG00000271680, PIGR,
C4BPB, C4BPA, ENSG00000231648, LAMB3, ENSG00000203706, TRAF5, SNX25P1, NTRAS, AL356310.1, AC096637.1, RN7SKP98, NENF, LOC105372906, ENSG00000237980, BATF3, VASH2, ESRRG, TGFB2, ENSG00000232480, LINC02817, LOC105372984, AL359979.1, RNU4-57P, CCDC185, LOC101927164,
CNIH3, CNIH3-AS2, ENSG00000234476, AC092811.1, ENSG00000289962, EPHX1, MIXL1, IBA57-DT, TRIM11-AS1, LINC02815, URB2, LOC124904542, AGT, ENSG00000227934, MIR1182, ENSG00000229228, RNU5A-5P, ENSG00000225486, AL122008.1, IRF2BP2, AL160408.3, LINC02971, GNG4, NID1, MIR4428,
LOC100130331, LINC01139, AL359551.1, AL359764.3, ENSG00000213026, ENSG00000272865, RN7SL148P, ENSG00000223353, CHCHD4P5, ENSG00000227671, TUBB8, ENSG00000233021, ENSG00000234962, AL139280.1, AC025822.2, AKR1C3, LOC124900291, ENSG00000291045, TUBAL3, NET1, CALML5, ENSG00000270427, IL15RA, RPL32P23, LINC02649,
ENSG00000289934, LOC124902542, CELF2, CELF2-AS1, RNU6ATAC39P, LOC105376419, AL355870.1, ENSG00000227175, RNA5SP301, SUV39H2, ENSG00000272853, ACBD7, ENSG00000232739, FAM171A1, CACNB2, AIFM1P1, MALRD1-AS1, MSRB2, ENSG00000286924, AL356113.1, GPR158-AS1, LINC00836, ENSG00000236894, HSPA8P3, ODAD2,
AL390866.1, AL355501.1, MPP7, AL355376.1, RNA5SP308, LOC105376478, ENSG00000289898, ENSG00000228816, ENSG00000287528, PCAT5, ENSG00000225355, ENSG00000285712, AL450326.3, BMS1P1, ENSG00000279822, ENSG00000248682, ARHGAP22, AC068898.1, WDFY4, TMEM273, C10orf53, DKK1, PRKG1-AS1, LOC105378305, BICC1,
ENSG00000289834, ENSG00000285837, DNAJC12, PBLD, TET1, SRGN, NEUROG3, LOC101929021, COL13A1, PRF1, ADAMTS14, TBATA, UNC5B, ENSG00000230526, DDIT4, ENSG00000238215, CFAP70, USP54, VCL, AC063962.1, ENSG00000227271, ZNF503-AS1, ENSG00000233313, ENSG00000236797, AL731568.1,
AC024603.1, AL583852.1, ZMIZ1-AS1, ZMIZ1, SFTPA2, MAT1A, PRXL2A, ENSG00000233703, RNU1-19P, SNCG, MMRN2, ADIRF, AL138767.3, HTR7, RPS27P1, PPP1R3C, ENSG00000285846, MYOF, RBP4, CYP2C18, ALDH18A1, OPALIN, RNA5SP324, LOC112268065, SCD,
ENSG00000231188, PAX2, PDZD7, LINC03046, CUEDC2, SUFU, RNU6-1231P, ENSG00000213061, PTGES3P4, PCGF6, ENSG00000234699, AL121929.1, AL121929.2, SH3PXD2A-AS1, SH3PXD2A, CFAP43, AL360182.2, SMC3, ENSG00000288938, AL158212.5, LOC103344931, ENSG00000233547, PLEKHS1, LOC124900297, VWA2,
AFAP1L2, FHIP2A, ENSG00000258114, CACUL1, NANOS1, LINC03036, GRK5, IKZF5, HMX3, AL357127.1, CPXM2, CHST15, LINC00601, CLRN3, AL139123.1, LOC124900609, FP565171.1, PPP2R2D, CFAP46, KNDC1, UTF1, PAOX, ENSG00000254536, AC136475.4, AC136475.9,
PTDSS2, ENSG00000198788, MUC5B, BRSK2, IFITM10, TNNI2, MIR483, IGF2, ASCL2, TSPAN32, C11orf21, LOC105376520, ENSG00000275666, KCNQ1OT1, MRGPRG, MRGPRG-AS1, ENSG00000284639, OR55B1P, MMP26, OR52A1, OR52Z1, OR51V1, ENSG00000221031, ENSG00000285498, HBD,
ENSG00000229988, ENSG00000290652, OR51B4, OR51M1, UBQLN3, AC027804.1, RIC3, RIC3-DT, SNORA3A, AP006259.1, RPL23AP65, AC011092.3, ADM, RNU6ATAC33P, IRAG1-AS1, ENSG00000286959, MICAL2, MIR6124, LINC00958, ENSG00000255401, LINC02683, RRAS2, LDHAL6A, ENSG00000256464, ENSG00000279266,
GAS2, LGR4, LGR4-AS1, ENSG00000271332, MIR8068, ENSG00000281880, ENSG00000285283, WT1-AS, WT1, CCDC73, AL049629.1, CAT, ELF5, ENSG00000255427, EHF, ENSG00000215380, ALKBH3-AS1, AC087521.3, CD82, TSPAN18, AC018716.2, CHST1, FREY1, AC068385.1, LARGE2,
ENSG00000289990, CHRM4, AMBRA1, AC090559.2, KF459542.1, FOLH1, ENSG00000254722, APLNR, RTN4RL2, SERPING1, YPEL4, ENSG00000255299, FAM111B, ENSG00000289635, OR4D7P, RN7SKP192, OR10Y1P, OOSP1, MS4A13, MS4A8, PTGDR2, CD5, VWCE, LRRC10B, MIR4488,
FADS3, RAB3IL1, ENSG00000254454, AP003064.2, LRRN4CL, CHRM1, SLC22A9, LGALS12, PLAAT4, RNU6-45P, PLCB3, LINC02723, AP003774.1, PYGM, SNX15, SPDYC, DPF2, FAUP4, AP000769.2, TALAM1, OVOL1, TSGA10IP, ENSG00000254596, CCS, CCDC87,
TOP6BL, RPS6KB2, PTPRCAP, NDUFV1, NDUFV1-DT, AP003385.3, ENSG00000239559, NDUFS8, GLTC1, GAL, ENSG00000250508, MRGPRD, MRGPRF, TPCN2, CCND1, KRTAP5-10, AP000867.5, LOC105369376, MIR4692, AP002761.2, AP002761.4, ARHGEF17-AS1, PLEKHB1, ENSG00000280269, P4HA3,
P4HA3-AS1, AP002815.1, AP001922.6, MOGAT2, EMSY-DT, LRRC32, AP003119.1, B3GNT6, CAPN5, PAK1, ENSG00000255115, ENSG00000288538, ENSG00000288853, NARS2, ENSG00000250257, LOC124902727, RNU6-560P, VSTM5, PIWIL4, LOC100420801, ENDOD1, ENSG00000270578, ENSG00000270689, ENSG00000255502, ENSG00000256035,
MMP3, MTCO1P15, CARD18, EXPH5, RDX, LOC124902752, LOC102723966, POU2AF3, LOC100132078, AP003100.1, DRD2, TMPRSS5, NNMT, APOA4, ENSG00000235910, SIDT2, FXYD2, SMIM35, CD3E, CD3D, MIR6716, SLC37A4, NHERF4, DRC12, THY1,
TRIM29, GRIK4, SC5D, ENSG00000271022, CLMP, OR8F1P, OR8G2P, OR8G7P, HEPACAM, PATE3, AP000842.1, RNU4-86P, ENSG00000257271, ENSG00000254607, MIR3167, ENSG00000289093, FLI1, ENSG00000289223, LOC105369576, JAM3, GLB1L2, LINC00942, AC005342.2, AC005414.1, FKBP4,
ENSG00000256030, ENSG00000250770, PRMT8, AC005908.2, RNU6-174P, RPS15P7, DYRK4, AKAP3, NDUFA9, ENSG00000255639, AC005906.3, ENSG00000256417, PLEKHG6, RN7SL391P, ACRBP, PIANP, GPR162, P3H3, U47924.3, RBP5, ACSM4, RPS20P29, HSPD1P12, ZNF705A, FAM90A1,
ALG1L10P, ENSG00000256552, ENSG00000256661, A2ML1, KLRB1, CLEC7A, YBX3, TAS2R8, LINC01252, PLBD1, PLBD1-AS1, ENSG00000214772, H2AJ, MGP, ENSG00000255727, AC073651.1, LMO3, ENSG00000256879, ABCC9, ENSG00000256852, LINC00477, LINC02909, IRAG2, LMNTD1, RASSF8,
RASSF8-AS1, ENSG00000255968, ENSG00000271418, ENSG00000288971, AC009318.2, ENSG00000226472, ENSG00000290531, RNU5F-4P, SYT10, ENSG00000274293, ENSG00000257680, AC006197.2, NELL2, DBX2, ENSG00000257319, AC009464.1, AC025031.4, AC008083.3, AC008083.2, AC004241.4, AC121338.1, AC121338.2, ENSG00000257985, AC004801.5, ADCY6,
ADCY6-DT, ENSG00000271547, DDN, DDN-AS1, FMNL3, FAIM2, ENSG00000271018, SLC11A2, POU6F1, BIN2, CELA1, SCN8A, ACVRL1, ENSG00000257137, LINC00592, KRT7-AS, ENSG00000257830, ENSG00000258120, MIR6757, RARG, CALCOCO1, AC076968.1, ENSG00000275589, ENSG00000274817, ENSG00000277129,
HOXC5, LINC02381, MIR3198-2, GPR84, GTSF1, PDE1B, TESPA1, ITGA7, DGKA, AC034102.8, COQ10A, IL23A, APOF, ENSG00000274823, RBMS2, LRP1, NXPH4, MIR616, B4GALNT1, AVIL, LINC03235, LOC101927608, LOC100506869, LRIG3-DT, ENSG00000258184,
AC025262.4, LINC02454, HMGA2, RNA5SP362, ENSG00000222744, NTAN1P3, AC078777.1, ENSG00000251301, ENSG00000257336, AC020656.1, MYRFL, AC078922.1, LGR5, TRHDE, ENSG00000236333, LOC100128674, GLIPR1, ENSG00000257497, ENSG00000198923, AC011611.2, PHLDA1-AS1, RNU6-1271P, ENSG00000257894, MIR618, LIN7A,
ENSG00000258193, RNU6-977P, RASSF9, NTS, TMTC3, CEP290, LINC02458, ENSG00000257725, LUM, ENSG00000274647, AC126175.2, ENSG00000289605, LOC105369908, LINC02412, NUDT4, ENSG00000257252, MIR5700, TMCC3, NTN4, RN7SL88P, RN7SKP11, BLTP3B, BLTP3B-DT, AC010205.1, RPL9P24,
GLT8D2, TXNRD1, EID3, AC089985.1, KRT18P20, AC079851.1, RFX4, TMEM263-DT, MTERF2, AC078929.1, ENSG00000289344, ENSG00000256262, ANAPC7, SLC8B1, AC009731.1, LOC105369998, ENSG00000258244, LOC124900329, AC026765.2, AC009387.1, ENSG00000257683, MIR4472-2, AC125603.3, ENSG00000290033, HRK,
KSR2, LINC00934, CCDC60, RPLP0, PXN-AS1, AC004263.1, SIRT4, PLA2G1B, AC069234.2, ENSG00000286493, OASL2P, ENSG00000279001, AC069209.1, AC069209.2, LOC124903037, LRRC43, CLIP1, HCAR1, AC027290.1, ENSG00000279334, RPL22P19, AC122688.2, ENSG00000255595, ENSG00000286386, AC079949.2,
ENSG00000256292, GLT1D1, LINC02418, AC055717.2, RIMBP2, ENSG00000256151, ENSG00000226356, RPS6P21, AC138466.3, ENSG00000280311, ENSG00000215349, GJA3, ENSG00000279135, LOC105370109, MIR2276, ENSG00000277040, ENSG00000273628, RPL34P27, LINC00463, RN7SL741P, ENSG00000223782, CDX2, MTUS2, ENSG00000279499, KATNAL1,
ALOX5AP, ENSG00000237879, FRY, AL138820.1, STARD13-AS, ENSG00000234535, ENSG00000288767, NBEA, CCDC169, CCDC169-SOHLH2, SMAD9, LOC124903255, AZU1P1, ENSG00000235285, LPAR6, KCNRG, ENSG00000277066, ENSG00000277913, GUCY1B2, CCDC70, THSD1, MIR759, ENSG00000237092, RNU7-88P, MARK2P12,
RNY1P5, AL353660.1, TBC1D4, ENSG00000223458, KCTD12, SLAIN1, MIR3665, ENSG00000225579, LINC01038, ENSG00000237099, SLITRK6, AL445647.1, LINC00379, AL160159.1, BRD7P5, ENSG00000289887, AL353581.1, AL442067.1, RNU6-83P, GPR183, ITGBL1, METTL21EP, EFNB2, ENSG00000227248, AL157762.1,
ENSG00000236053, MIR8073, ENSG00000289010, SOX1, ATP11A-AS1, AL356740.2, AL356740.3, ENSG00000233613, ENSG00000260910, ENSG00000226158, OR4N2, OR4T1P, EGILA, RNASE6, RNASE2, LOC101929718, LINC00641, SALL2, TRAV13-2, TRAJ61, TRAJ31, TRAJ12, TRAJ11, TRAJ10, TRAC,
MMP14, ENSG00000258457, ENSG00000259132, PPP1R3E, EFS, DHRS2, ENSG00000258887, AL136419.3, TGM1, LTB4R, ADCY4, RIPK3, AL161663.2, RPS27AP4, ENSG00000258175, ENSG00000257126, LINC02281, ENSG00000258038, RNU11-5P, ENSG00000240513, AL355112.1, RNU6-7, AL161665.2, RNU6-8, CFL2,
INSM2, ENSG00000289903, LRFN5, ENSG00000258802, ENSG00000258503, CNIH1, AL359792.1, LOC124903324, CCDC175, LRRC9, AL133299.1, SIX4, PRKCH-AS1, ENSG00000288928, AL390816.1, PPP1R36, ENSG00000289290, MIR4706, LINC02324, AL355076.2, MIR4708, MIR625, AL157997.1, LOC100419668, ARG2,
RAD51B, AL121820.2, AL133313.1, GALNT16, AL359317.1, ENSG00000280073, ENSG00000275630, ENSG00000259079, RGS6, AC004828.2, AC004828.1, AC005280.2, ACOT1, AC005225.2, AC006146.1, PNMA1, LTBP2, BATF, AC016526.2, ESRRB, ENSG00000258402, LINC01629, AC007686.4, AC007686.2, ENSG00000258668,
ENSG00000284959, AL136040.2, FLRT2, FLRT2-AS1, LINC02328, AL135746.1, GPR65, AL162171.1, AL162171.3, FOXN3-AS1, AL096869.3, TTC7B, AL135818.2, ENSG00000279286, CHGA, BTBD7, UNC79, COX8C, PRIMA1, SERPINA6, SERPINA11, SERPINA5, SYNE3-AS1, ENSG00000258793, AK7,
AL137786.2, AL158800.1, ENSG00000235785, BCL11B, EML1, MEG3, ENSG00000276919, MIR494, MIR1193, AL355836.2, AL355836.4, DIO3OS, LINC02323, ENSG00000289862, ENSG00000288610, AL049840.6, LINC02691, TMEM179, AL583810.2, MTA1, MTA1-DT, AL928654.2, IGHV4-4, IGHV4-30-2, IGHV4-34,
IGHVIII-38-1, ENSG00000228966, IGHV3-72, IGHV5-78, MIR5195, ENSG00000290399, NDN, NPAP1, AC090696.1, NSMCE3, AC111152.2, ENSG00000287973, ENSG00000261304, LOC105370764, ENSG00000259280, LINC01852, ENSG00000259380, GPR176, ENSG00000279409, ENSG00000259307, RNA5SP392, PHGR1, AC013356.2, AC091045.1, CHAC1,
PLA2G4B, MIR4310, SPTBN5, LOC105370792, CDAN1, TTBK2, EPB42, ENSG00000262560, FRMD5, DUOX1, ENSG00000259338, LOC124900370, ENSG00000279014, ENSG00000179362, ENSG00000287439, SLC12A1, MYEF2, CTXN2, FBN1, FBN1-DT, FGF7, RPL32P30, AC020891.2, MIR7973-1, MIR7973-2,
AC026770.1, AC090970.2, ENSG00000259709, ONECUT1, LOC101928499, ENSG00000287596, TEX9, AC025271.3, ALDH1A2, ENSG00000259285, ENSG00000259353, ENSG00000259738, RPL21P117, FOXB1, ENSG00000289162, ENSG00000240163, AC009560.4, C2CD4A, RAB8B, MIR422A, ENSG00000275785, SNX22, PCLAF, ENSG00000259316, AC091231.1,
AC100830.3, AC103691.1, MTFMT, SLC51B, IGDCC3, ITGA11, CORO2B, ENSG00000259286, ENSG00000259265, AC027088.2, U3, ENSG00000259215, MIR629, RNU6-745P, AC009434.1, ENSG00000235420, KRT8P9, LINC02259, ENSG00000259691, REC114, LOC124903523, CCDC33, LOC124900366, ENSG00000260103, AC012435.3,
CYP1A1, TRCG1P, PSTPIP1, AC090181.2, LINGO1-AS2, ENSG00000259562, HYKK, CHRNA3, CHRNB4, RPL18P11, ENSG00000290426, CTXND1, ARNT2, ARNT2-DT, ENSG00000270919, MIR5572, IL16, ENSG00000290944, FSD2, TM6SF1, AC103876.1, SH3GL3, ENSG00000259404, ENSG00000259609, ENSG00000291062,
ENSG00000254779, LOC105370947, ENSG00000285667, ENSG00000259375, MIR548AP, ENSG00000259734, ENSG00000259560, ISG20, HAPLN3, ENSG00000259699, POLGARF, MIR9-3, LINC00928, MESP2, ZNF710, AC021422.1, LOC105370969, ENSG00000258665, SLCO3A1, ENSG00000289017, NOP35P1, AC012409.4, ENSG00000251209, AC024651.2, SYNM,
ENSG00000259475, ADAMTS17, ENSG00000259205, LOC102723335, ENSG00000259579, AC015712.7, AC090907.3, LOC124903567, OR4F15, AC140725.1, WASH3P, Z69666.1, HBZ, RHBDL1, AC009041.4, SOX8, CEROX1, ENSG00000259910, TPSP2, ENSG00000278987, IGFALS, HAGH, FAHD1, AL031722.1, SYNGR3,
AC005606.2, AC005606.1, ENSG00000279520, MIR3178, PRSS21, AC004233.1, ENSG00000289281, IL32, RNU1-22P, AC108134.3, AC004494.1, TRIDDENT, NUDT16L1, ZNF500, AC020663.2, ENSG00000260289, ENSG00000260350, AC087190.2, RNU6-633P, MIR548H2, SNN, ENSG00000241641, ENSG00000259899, ENSG00000262801, U95743.1,
MRTFB, MPV17L, ENSG00000261130, NOMO3, AC130456.4, TMC5-AS1, GPRC5B, ENSG00000263237, ACSM5, ACSM3, CRYM, ENSG00000257408, ENSG00000260395, HS3ST2, LOC107984851, NDUFAB1, AC012317.1, CHP2, ENSG00000279756, SLC5A11, NUPR1, SGF29, AC020765.2, ATP2A1, ATP2A1-AS1,
ENSG00000103472, ENSG00000284671, C16orf54, AC009133.3, ENSG00000261416, SGF29P2, ENSG00000290693, ENSG00000280137, SEPTIN1, ITGAL, ENSG00000260678, ENSG00000260899, TMEM265, AC135048.2, SETD1A, AC135048.3, ENSG00000255439, AC009088.3, ITGAX, AHSP, RARRES2P6, AC018558.1, ENSG00000269622, VPS35, MYLK3,
HDIP1, ENSG00000261725, NETO2, ENSG00000279842, MIR6771, ENSG00000261092, SNX20, SOD1P2, AC009166.1, SALL1, LOC105371256, ENSG00000261047, CHD9NB, MPHOSPH10P1, ENSG00000261804, ENSG00000287909, ENSG00000228695, CES1P1, AC009102.2, CETP, ENSG00000279803, ENSG00000279019, CCDC102A, DRC7, LOC105371296,
ENSG00000260658, AC044802.2, CES4A, SLC9A5, ENSG00000263126, PSKH1, LCAT, AC126773.6, TLE7, HP, AC009075.1, GLG1, AC099508.2, ENSG00000240338, LOC100506281, AC009054.1, AC009054.2, ENSG00000291051, AC025287.2, LINC02125, VN2R10P, ENSG00000278862, VAT1L, WWOX-AS2, ENSG00000260479,
CDYL2, AC092718.9, MIR7854, ENSG00000279681, AC092142.2, ENSG00000261235, ENSG00000260410, KCNG4, AC010551.1, ATP2C2, CRISPLD2, ENSG00000260340, AC092377.1, CLMB, AC135012.1, MTHFSD, FLJ30679, LINC02188, ENSG00000289423, AC136285.3, JPH3, LOC124903750, AC010536.2, MIR6775, SLC7A5-AS1,
SLC7A5, CA5A, ZNF469, CBFA2T3, SPIRE2, AC015853.2, AC015853.1, TLCD2, ENSG00000262445, RTN4RL1, LOC101927839, SGSM2, AC006435.3, METTL16, CCDC92B, SPATA22, P2RX5, P2RX5-TAX1BP3, CXCL16, VMO1, GLTPD2, MIR6864, MIR6865, RABEP1, WSCD1,
TEKT1, AC027763.2, MIR497, MIR195, ASGR2, SLC2A4, YBX2, ENSG00000224647, TMEM95, TMEM256, ENSG00000262481, AC113189.1, TNFSF12, TNFSF12-TNFSF13, EFNB3, RNF227, AC129492.2, ENSG00000275011, ALOXE3, HES7, ENSG00000288993, ENSG00000263620, ENSG00000289984, MFSD6L, GAS7,
AC015908.2, ENSG00000289964, SHISA6, DNAH9, ARHGAP44, ARHGAP44-AS1, AC005303.1, LINC02093, HS3ST3A1, ENSG00000230647, TVP23C, TVP23C-CDRT4, ENSG00000251537, AC005324.5, ADORA2B, SNHG29, ZNF287, MPRIP, AC104024.4, NT5M, SREBF1, ENSG00000280198, LLGL1, FOXO3B, ZNF286B,
PRPSAP2, ENSG00000262074, AC007952.4, SNORD3D, AC004702.1, ENSG00000233098, CCDC144NL, FTLP13, ENSG00000264431, ENSG00000264970, MIR4522, LINC03146, LOC124900393, ENSG00000266190, TMEM97, AC015917.2, SLC13A2, MIR451B, ENSG00000264066, MIR144, MIR4732, MIR451A, DHRS13, PIPOX, ENSG00000178082,
AC068025.1, ABHD15, AC104564.2, AC023389.1, AC104984.1, ENSG00000266120, AC127024.2, ENSG00000264538, AC138207.9, ENSG00000265798, ENSG00000290858, MIR193A, AC003101.2, MIR4725, MIR365B, AC026620.1, ENSG00000265794, AC005899.8, ENSG00000266718, AC079336.1, AC079336.4, ENSG00000279781, LOC105371734, MYO1D-DT, H2BN1,
TMEM98, AC024610.2, SLFN11, SLFN12, SLFN13, TAF5LP1, AC015911.2, AP2B1, RASL10B, MMP28, ENSG00000270977, AC243829.1, MIR378J, HNF1B, SRCIN1, MIR4726, LOC105371762, ENSG00000279119, SNORA21B, ENSG00000244086, AC006441.3, LASP1NB, PPP1R1B, PNMT, IKZF3,
GSDMB, CSF3, ENSG00000265799, MED24, THRA, ENSG00000278918, KRT12, MIR6510, NT5C3B, DHX58, HSPB9, AC100793.4, RAMP2, RAMP2-AS1, AOC2, AOC3, AOC4P, VAT1, LOC124904138, RNU2-4P, ENSG00000267604, FAM215A, PYY, NAGS, ENSG00000267691,
AC003043.2, LOC124904153, GJC1, GFAP, C1QL1, MIR6784, FMNL1, ENSG00000267121, SPATA32, ENSG00000267446, CR936218.1, EFCAB13, TBX21, ENSG00000263798, AC018521.2, HOXB2, HOXB-AS1, HOXB-AS3, HOXB5, HOXB-AS4, ENSG00000229944, ENSG00000204584, ENSG00000249176, AC002401.4, SAMD14,
COL1A1, ENSG00000249406, ACSF2, MYCBPAP, AC021491.1, LOC105371824, AC021491.3, ENSG00000290053, MMD, AC007114.2, ENSG00000280028, RNU7-134P, AC015845.2, ENSG00000264914, DYNLL2, DYNLL2-DT, MIR142HG, SEPTIN4-AS1, RNU1-108P, TRIM37, LOC124904039, ENSG00000278863, LOC100996660, ENSG00000213228, APPBP2,
ENSG00000259349, ENSG00000289926, TBX2, ENSG00000267280, AC005746.2, MED13, TLK2, LOC107985020, ENSG00000279713, MARCHF10-AS1, MARCHF10, MARCHF10-DT, TANC2, PECAM1, ENSG00000270714, ENSG00000264057, APOH, AC006947.1, RPL36AP48, AC007448.3, KPNA2, AC005332.4, ENSG00000290793, MIR635, ABCA8,
ABCA6, SDK2, TTYH2, MGC16275, DNAI2, BTBD17, CD300A, TRIM80P, AC022211.3, ENSG00000228007, SMIM5, TRIM65, AC087289.2, SRP68, ZACN, PRPSAP1, CYGB, AC015802.5, AC015802.1, LOC122455342, AC016168.4, IL40, ENSG00000267432, ENSG00000289922, TIMP2,
LINC01979, AC100791.3, AC116025.2, GAA, CARD14, ENSG00000280248, LOC124904076, CHMP6, AC127496.6, ENSG00000280351, BAIAP2-DT, LMTK1, CEP131, ENSG00000260005, ENSG00000263154, ENSG00000289913, AC110285.4, PDE6G, AC145207.6, NPB, MAFG-AS1, MILIP, NOTUM, AC145207.7, AC129510.1,
MIR6787, CD7, SECTM1, AC132938.2, ENSG00000263063, CETN1, CLUL1, AP001178.3, AP005262.2, LOC105371956, EMILIN2, ENSG00000266397, DLGAP1-AS6, AP002478.2, ENSG00000265545, EPB41L3, MIR3976HG, MIR4317, ARHGAP28, ENSG00000266441, ENSG00000229442, MTCL1, AP000864.1, TXNDC2, AP005271.1,
AP006219.1, AP001180.2, ENSG00000264714, ENSG00000267570, ENSG00000267656, AP005131.2, GATA6, GATA6-AS1, AC027449.1, AC023983.2, PSMA8, TAF4B, AC007996.1, DSC1, LRRC37A7P, ENSG00000289064, ENSG00000228835, ENSG00000289867, AC090229.1, SETBP1, SETBP1-DT, AC023421.2, ARK2C, LOC124904294, ELOA2,
ENSG00000280212, ZBTB7C, LIPG, ENSG00000267591, HNRNPA3P16, MRO, CCDC68, AC090340.1, AC027097.2, ENSG00000267396, ALPK2-AS1, PHLPP1, BCL2, AC036176.3, ENSG00000289724, LINC01909, RNA5SP460, NETO1, ENSG00000263958, AC090398.2, ENSG00000264116, AC103808.3, ENSG00000266256, ENSG00000276397, RPL26P35,
ENSG00000266844, ENSG00000286186, ENSG00000267287, ENSG00000267409, PARD6G, PLPP2, MIER2, PRSS57, KISS1R, GRIN3B, ENSG00000279488, RN7SL477P, ENSG00000267125, AC005258.2, ENSG00000105694, AC092068.3, GNA15, CELF5, ENSG00000252408, TEKTIP1, TBXA2R, CACTIN-AS1, ENSG00000266989, ATCAY, ENSG00000289254,
MAP2K2, EBI3, TMIGD2, SEMA6B, ARRDC5, FUT3, FUT5, CAPS, AC104532.2, AC008760.2, VAV1, ENSG00000290427, MCEMP1, CD209, LRRC8E, RNA5SP463, TIMM44, AC010336.8, FBN3, MARCHF2, HNRNPM, ENSG00000279827, MYO1F, MUC16, ENSG00000267332,
OR7G1, ZNF426, ZNF426-DT, RDH8, AC020931.1, ANGPTL6, ICAM4, S1PR5, CDKN2D, ANGPTL8, ZNF709, ENSG00000269755, RTBDN, MAST1, DNASE2, AC020934.2, KLF1, AC092069.1, NFIX, PALM3, LOC124904642, ENSG00000266913, ENSG00000269516, AC004597.1, CIB3,
AC008737.3, ENSG00000269095, ANKLE1, PLVAP, CCDC124, CIST1, ENSG00000268938, AC005387.2, CRTC1, GDF1, CERS1, MIR640, ZNF90, LOC105372316, ZNF714, AC123912.2, ZNF208, ZNF728, AC010300.1, AC093074.1, AC005307.1, AC005381.1, ERVE-5, ENSG00000283403, LOC100420587,
LOC124904682, ANKRD27, RGS9BP, AC008738.1, CEBPA, CEBPA-DT, WTIP, SCN1B, MIR6887, FXYD7, AC002128.2, ENSG00000288942, MAG, ENSG00000289845, FFAR2, AD000090.1, LINC01766, UPK1A, HSPB6, PRODH2, TYROBP, LRFN3, CLIP3, ENSG00000266973, ZNF566,
ZNF566-AS1, AC092295.1, ZNF260, ZNF382, RASGRP4, RYR1, AC067969.2, MAP4K1-AS1, AC022144.1, LGALS4, SELENOV, MIR6719, ENSG00000291312, ENSG00000275395, ENSG00000268975, CYP2B7P, CYP2B6, CYP2S1, ENSG00000255730, AC011462.2, AC243960.3, ENSG00000289298, RABAC1, ENSG00000288671, KCNN4,
LYPD5, CEACAM22P, ENSG00000236807, LOC124900431, APOC2, EXOC3L2, MARK4, DMPK, NANOS2, PNMA8C, PTGIR, ENSG00000279161, BBC3, EHD2, BSPH1, CABP5, PLA2G4C, CA11, CGB2, ENSG00000267335, CGB1, KCNA7, CD37, KASH5, LOC101928295,
SLC17A7, SCAF1, LOC105372435, ENSG00000287001, SPIB, GARIN5A, EMC10, SMIM47, TMEM277P, KLK1, KLK8, KLK10, KLK13, ENSG00000267990, LOC100133225, ENSG00000268849, ENSG00000290859, CD33, SIGLEC10, ENSG00000269580, ENSG00000268267, MIR99B, FPR1, FPR3, ENSG00000269483,
ZNF577, ZNF649-AS1, ZNF615, ENSG00000243680, AC011468.3, AC010328.1, ZNF702P, ZNF415, ENSG00000290987, ENSG00000269842, HMGN1P32, PRKCG, CACNG8, CACNG6, ENSG00000249189, LILRB1, ENSG00000186152, NLRP2, NLRP7, GP6, LOC124904795, ENSG00000279063, ZNF784, RFPL4A, NLRP4,
ENSG00000279959, ENSG00000266907, A1BG, LINC01875, LOC105373352, AC019118.2, COLEC11, ENSG00000232835, GRASLND, ENSG00000230515, LOC101929510, ENSG00000290050, ENSG00000236790, ENSG00000225642, LOC124900536, AC092687.2, RNU7-176P, KCNF1, ENSG00000230952, LOC100506405, LPIN1, ENSG00000290030, TRIB2, AC009486.1, AC009486.2,
ENSG00000231031, AC010745.2, AC010745.3, AC010745.4, CYRIA, RPS16P2, GDF7, ENSG00000280390, APOB, LOC107985792, FKBP1B, AC009228.1, ENSG00000214465, ENSG00000286707, SELENOI, ADGRF3, AC013403.2, EMILIN1, KHK, ABHD1, GCKR, LOC105374378, ENSG00000277035, AC104695.4, RNA5SP89

Transcription factor: ELF1 (E74 like ETS transcription factor 1)
